Organism: Mus musculus
Source: Mouse Genome Informatics, Mammalian Phenotype annotations of single-gene genotypes

Genes whose perturbation gives this phenotype (1):
- Trappc9 (trafficking protein particle complex 9): Trappc9<tm1a(EUCOMM)Wtsi>/Trappc9<tm1a(EUCOMM)Wtsi>

Phenotype: decreased CD11b-low dendritic cell number
reduction in the number of dendritic cells expressing low levels of CD11b which usually express CD8, depend on Irf8 and Batf3 for their development and are responsible for cross-presentation
Identifier: MP:0013652
Parent terms: is a decreased dendritic cell number; is a abnormal CD11b-low dendritic cell number
